Gene list: TG(24:0/20:5(5Z,8Z,11Z,14Z,17Z)/20:3(5Z,8Z,11Z))
Species: Homo sapiens
Database: Harmonizome dataset HMDB Metabolites of Enzymes
Link: http://www.hmdb.ca/metabolites/HMDB47635
Set type: metabolite
Association: protein-metabolite associations by manual literature curation
Measurement: association by literature curation

Genes (34):
MOGAT2, APOA4, PNPLA4, CEL, CPT1A, PLB1, LPL, LIPF, PNLIPRP1, PNPLA3, CETP, APOC3, CPT1B, CPT2, PNLIP, MTTP, P4HB, CES1, APOA5, APOB, LIPC, LIPG, LIPA, CD36, MOGAT1,
APOA1, DGAT1, SLC27A1, PNLIPRP2, LIPE, APOE, MOGAT3, MGLL, DGAT2
